GO term: lipoyltransferase activity
Species: Candida albicans SC5314
Database: Gene Ontology annotations
Description: Catalysis of the reaction: (R)-lipoyl-5'-AMP + L-lysyl-[lipoyl-carrier protein] = (R)-N6-lipoyl-L-lysyl-[lipoyl-carrier protein] + AMP + 2 H+.
Identifier: GO:0017118
Parent terms: is a acyltransferase activity, transferring groups other than amino-acyl groups
Aspect: molecular function
Evidence codes: IBA biological aspect of ancestor

Genes annotated directly (1):
- CAALFM_C602900CA (putative lipoate--protein ligase): enables, IBA
